Organism: Homo sapiens
Source: Harmonizome dataset Klijn et al., Nat. Biotechnol., 2015 Cell Line Gene Expression Profiles
Set type: cell line
Association: gene-cell line associations by differential expression of gene across cell lines
Measurement: gene expression by RNA-seq

High expression (1234):
MTFR1, NUDT19, RHPN2, TDRKH, ZNF507, RGS9BP, GPATCH1, PPP4R3B, TP53BP2, ATL2, PDCD5, ZNF565, UBE2Q2, CEP89, FAAP24, MPHOSPH10, ZNF695, GK5, ZNF181, COA7, ANKRD27, LIN9, TM4SF1, EFNA4, ZNF670-ZNF695,
NECTIN4, LSM14A, MTIF2, CXADR, ARMC1, SPPL3, DGAT2, PRPSAP1, ZNF30, ARL9, MIER1, CD2AP, ZNF567, ZNF573, EFNA1, NEK2, RPS6, ZNF260, ZNF669, ANKRD36BP1, PSMD10, TAGLN2, FBL, GPI, URI1,
CIART, ZNF146, TSNAX-DISC1, SNUPN, GCNT2, CEBPG, ISG20L2, GLIPR2, RBM41, UBA2, RAD21, MESP1, ZNF566, ZNF844, TMEM63A, ZRANB1, PRPF3, EIF3K, PTPRK, SYNE4, ILF2, OSER1-DT, ZNF527, RPS16, C19orf47,
LINC02878, ZNF7, ZNF383, ZNF250, ZNF34, ICOSLG, THEM4, DHDH, POLR2I, CCSER2, COX7A2L, SPRTN, AASDH, SFT2D2, ZNF780B, NPR3, PAPOLG, STON1, RPL8, SDHC, USF2, DISC1, USP54, ZNF461, COX6B1,
PHKG1, ZNF302, IDH2, PSME4, REPS1, UBE2K, CCNP, RB1CC1, CAMKMT, DIPK2A, HES1, DESI2, KATNA1, MRPL15, STON1-GTF2A1L, C19orf12, CALM2, AKT2, NUP133, PHLPP1, ZNF875, TBX19, TFB2M, ZNF627, CFAP126,
SDHAF1, WDR31, NRARP, NUF2, SERTAD3, FOXN2, ZNF136, TOMM20, UBTD2, ZNF780A, FSAF1, HDGF, PNPT1, ZNF726, ZCWPW2, ZNF251, CRABP2, TESMIN, ZNF571, BOC, CCNE1, ALDH9A1, PSMC4, ZNF585B, ZNF625-ZNF20,
VPS72, TCFL5, UTP25, EFNA3, HSD11B1L, GRHL3, TMEM187, KIF26B, GARRE1, SLC60A1, ADAM32, DNAH12, FLJ37035, RHOT1, ZNF239, CDC42EP4, ZNF420, SNHG28, NT5C3B, TBCE, RAB25, RPL36A, ZNF607, ZNF670, GARNL3,
ZBTB5, FLAD1, LOC283038, B3GALNT2, UNC50, ZDHHC13, ZNF564, MCL1, PEX7, PEX13, ZNF440, GID8, PAX6, ADSS2, PGM2, EXOC8, ZNF439, TRPS1, GRAMD1A, KDM5B, BCLAF1, COA5, KLHL11, HINT3, MIR641,
TBC1D31, DAP3, RASL11B, QRICH2, RPS27A, LRPPRC, DPY30, HAPLN3, TLR1, PRICKLE1, ABRACL, RAD21-AS1, RPL9, GPRASP3, ZSCAN2, COG2, ZNF732, ZNF20, DSCC1, SLC35D4, LINC00630, PRUNE1, ZNF529, MIR3658, AP3S2,
B3GNT2, TTF1, ZNF638, ZNF33B, COIL, SLC30A9, LIN37, MAP3K10, MARCHF5, RBM34, VDAC3, OSER1, MRPL30, FH, CDKL1, DNAH14, TBCB, SMU1, SERAC1, ASAP3, ZNF165, TRIP4, AHCTF1, MGA, ATP2B4,
CERS4, C1orf198, PNO1, DDX59, APH1A, GTF3C4, FOXC1, ZNF391, EMC2, TRIM59, LHPP, COPS5, LRFN3, TTYH1, SPAST, PDS5A, DNAAF10, TLE1, TSNAX, PAF1, YY1AP1, LRRC8B, TATDN1, MED29, BTG1,
ZFP30, HSF2BP, TINCR, CCSAP, COMMD2, EEF1AKMT2, STOX1, RHOV, SUPT5H, LGALSL, DDHD2, ZNF585A, MPC1, PDE7A, ZBTB41, C17orf75, UCK2, RACK1, ABRAXAS2, ZNF558, NFIX, ZNF792, ABCC11, DLX1, SYT15,
NHP2, RAB14, CD24, NCK1, COX5B, PCBP1, RPL31, ICE2, ARPIN-AP3S2, EIF1, GPT, RBIS, MRPS12, TMEM65, ARL8A, PSMD8, NTAQ1, EID2, ZNF599, MBTD1, NDUFAF7, LTAP1, PREPL, DNAJC7, GPBP1L1,
RGS10, XPO1, SH3PXD2B, CYC1, YES1, POLR3C, RPL3, GUF1, ZNF791, DPY19L3, LINC00662, NFIB, UTP6, OAT, SETDB1, INTS14, POP4, SHLD2, SNAPC3, FLVCR1, CASC3, ZNF561, PUS7, CCT4, ARHGAP29,
NFE2L2, NFXL1, CYP1B1, WDR88, TTK, STAMBP, CENPL, ACYP2, LRP3, AIFM1, TYW2, LYPLA1, PDCD2L, ZNF16, ZNF443, RNF115, ZBTB6, GNB4, ZNF57, PABPC1, PEX2, TIMM17A, NIF3L1, SCAF8, LCT,
RASD2, LOC728752, TET1, ZNF490, SASS6, MRPL9, FXYD5, VGLL4, PPP1CB, EHF, DLX4, TADA1, KLF6, IREB2, POGK, DLX2, POLDIP3, ASH1L, FBXO11, TIMM50, TRIM4, ZNF623, PPM1B, DBR1, MRPL19,
POLR2H, ZNF823, ENTREP3, BUB3, IQCH-AS1, EPHB3, ZNF354A, KIF20B, BPNT1, SIN3A, MYBL1, LOC100506286, PLEKHG1, MAP3K21, BCL2L11, ILF3-DT, C9orf78, GATAD2B, CPQ, LRSAM1, FRAT2, GYG1, MTBP, EPRS1, MFGE8,
ARID4B, PIP5K1A, ZFP62, FBXO27, MIR555, KLF11, ABCD3, TMEM68, PRDX2, ZNF546, SCNM1, TAF5L, NSD3, FAM76A, ELOVL6, TNFSF10, OTUD7B, FBXO28, ABCG5, PRR15L, KRTCAP2, FNBP1L, KLHL12, CEP68, MSL1,
HECA, TET3, ARHGEF37, IQANK1, HLTF, SMC1B, TNFAIP8L2-SCNM1, RNF139, DCAF6, ZNF252P, C8orf44-SGK3, RTKN, NR2C2AP, ANP32E, TAF11, ZNF217, CCNC, ASB7, SCD5, MCTS2, RALGDS, CATSPERE, PIK3CB, CLPX, NOA1,
KMT5B, SGK3, TUBD1, ZNF69, CNKSR3, CCNB3, ZNF93, POLR1E, ZNF485, ZNF496, ISCA1, SET, GNAL, UBE2E2, TIPRL, DCAF4, NSMCE2, COQ8A, LAMP2, KIAA1328, DERL1, OAZ3, RSBN1, ZNF32, FNTA,
ZNF14, CHMP5, ACTR6, HEATR1, CKS2, NOTCH3, PEX19, PPP3R1, KLB, ZNF763, E2F5, ZNF700, FAIM, LOC731605, NDC80, NOTCH2NLA, SANBR, POLE3, CAMK1D, COMMD1, MT1X, WAC-AS1, PCAT6, HAX1, STRN,
VPS28, MRPS21, EGLN1, SUPV3L1, SUMO2, ZFP14, THEMIS2, ELP4, GAPVD1, TARS2, UFC1, NDUFS2, EIF2B3, TTC39B, TENT5B, THADA, UBQLN4, RACGAP1, AANAT, CSTF1, F12, DECR1, CTBP2, STX6, SRP9,
RAB4A, CDC37L1, ITPR2, SIPA1L2, PLPPR3, BTF3L4, FLJ41757, URB2, GNPAT, INTS3, ZNF506, LOC100505666, CPNE3, PPFIBP2, CCDC121, ZNF639, PCGF1, MTERF3, GOLGA7, ECPAS, ZNF33A, APOOL, RPS24, GABPB2, ZNF830,
BCCIP, HK2, NOL8, MAPKAPK2, AFTPH, GCSHP3, RBM8A, CFAP45, FBXO3, PAK4, POLB, ZDHHC9, HDAC5, FAM20B, PEAK1, DNTTIP2, HBP1, RPL5, GGA1, NTPCR, SLC50A1, MRPL2, COP1, HBS1L, ZNF610,
SH3BP5L, PRPF4, PBX1, ATP6V1B1, RBBP5, AKAP1, DYRK1B, PAIP2B, BOLA1, SCAPER, SLC26A2, STAG1, GGNBP2, LONP2, CCT3, LRRC8C, SOCS5, INIP, MTMR12, RPL30, LSM11, RPS3, CENPU, STAU2, MRPL13,
LOC100507316, ACTL6A, RAB2A, NOTCH1, AFG3L2, HSP90AB1, METTL4, RNF130, C15orf62, CRIPT, RPL38, RFX5, PSENEN, ZNF433, CHTOP, HEBP2, KIAA1671, OCIAD1, LOC100130093, CNIH4, BICRAL, RMI1, AFDN, TMLHE, SDE2,
MRPL24, PUM3, SLCO3A1, MTHFD2, PRX, SYCP2, MTR, SNX27, TRAF3IP2, SLC2A11, GPR156, UBE2W, SLC41A2, DCAF10, CDC73, ATG7, CNBD2, RPL23, EIF3D, UQCRH, OXSM, MRPS9, DDX31, KLHL9, TMEM254,
NDUFB5, EFL1, ARV1, UTP23, NR1D2, DBNDD2, LMO4, RPS18, KAT6A, ZNF124, NCOA4, PCMTD1, EXOSC9, DUSP11, SLC4A5, NME2, RTN4IP1, KIAA2013, THAP8, DUSP12, TFCP2L1, C8orf33, RCN2, PSMG2, PARP16,
MRPL45, EPM2A, WEE1, C2orf42, SMC5, TTC9, TMEM254-AS1, ZNF571-AS1, SLC45A4, SLC25A51, CA9, CPT1A, LRRC37B, BNIPL, KCNQ4, SNX14, LIAS, NUCKS1, CCNA2, RNF20, NFYA, LOC100293044, TSLIG3C, PIGW, FEM1B,
ASPM, ZNF253, AGTPBP1, DDX18, EXOSC2, ATXN7L3, ATP6V1E2, YTHDF3, SLC2A12, GNRHR2, RPS12, UBE2Q1, AP1M2, PALLD, SDC1, EPHX1, OTX1, RBM18, SYS1-DBNDD2, MDH1, NIPSNAP3A, RPRD2, NBPF14, DEDD, KIAA1191,
DIAPH2, CAPNS1, ZNF385C, C1QL4, XPO5, BTG3, TRIM2, USP34, HSPA6, UQCRC2, PRPF6, MFN1, NAA10, TBC1D1, PHF20L1, ZFYVE19, MEX3A, COX20, TIA1, SNORD38B, LRP11, SNRPE, SNX16, RINL, OLFM2,
ACTA2, SLC39A11, NEO1, LOC81691, CCDC43, PSMD5, ABLIM2, SLC3A1, ING4, TMEM203, MTA3, POGZ, PMVK, PLCH1, IL17RB, JMJD4, DBNDD1, MMACHC, NOP58, SMYD2, TBC1D8, ASB13, PRC1-AS1, SNAP47, CLUL1,
MAPT, TOP2A, EIF3H, SSR2, PCNX2, STX17-AS1, ST13, GLE1, LOC389765, LIPT1, ODR4, LINC01140, KIF2C, TARBP1, TBP, TAB2, ZNF85, EIF4ENIF1, CREB3L4, DHX32, OTUD6B-AS1, FXYD3, VCPIP1, EIF3E, ACBD6,
CNOT10, MRPL11, BRD10, SLC4A1AP, COA6, FAM86C2P, BRME1, SLC44A2, RAD51, RBM4B, C9orf85, TSC22D3, PPP6R3, PRSS27, CASP3, INTS7, CHMP1B, TTC39A, TTF2, RPRD1A, CEP95, APTX, GOT1, ACSL1, ATG4A,
DCUN1D1, ZC2HC1A, ZP3, ZBED4, PEBP1, C21orf91, BUB1, TUT7, CDC5L, LINC00471, MIR4426, KMT2B, LATS1, ALKBH2, SGF29, AXDND1, TICRR, SYT12, FANCC, ADNP, NSUN4, FIRRM, SLC13A3, CEBPZ, PHF2,
ARNT, PPP1R21, ESRP1, BROX, GON4L, ZC3H10, PPA1, TMEM64, SOX4, IGF1R, LSM2, RAB6A, NUP43, VTA1, ZNF681, CLNS1A, DNAH11, ZFAND1, EBPL, PRELID3B, DENND1B, SUSD6, IGSF9, SAMD4B, LOC100506985,
SCAI, SMAD1, ZNF644, SQLE, CCNJ, GOLGA2P7, ATP5PB, QRSL1, HMGXB4, LDLRAD4, TMEM79, ZBTB8A, CCNB2, RABGGTB, MXI1, CKS1B, TOMM22, LOC100507217, ZNF799, DHX15, DDX50, PRKAB2, GOLGA4, TACR2, MRGBP,
RPAP2, FBXL22, RPL7A, MSH2, CRTC3, RMDN1, TOR3A, SEH1L, CDC42EP1, RAB29, LBR, TBC1D12, SAMHD1, NDUFA6, CENPF, CSTF3, EIF3J-DT, C2orf92, DPH5, RPS8, SH3BP2, TRAPPC8, BOD1, LRRC27, MRPL21,
TMED10P1, CERS1, ANK3, HDGFL3, PYGO2, PNRC1, POLR1C, IMP3, BEND3, KYAT3, FAM184A, NXN, RLF, CASP8AP2, PCGF2, PCMTD2, PPCDC, NDUFB9, NKIRAS2, ANXA2R, RPL12, IBA57, USP8, MFAP3L, PANK3,
RAB11A, PDXK, ZNF517, ZNF687, UGP2, TPR, RPL7L1, ANAPC4, GDF1, ZWILCH, UBXN2B, YTHDC1, DMAC1, CNOT6, CEP70, UQCRB, NDRG2, ZNF451, IRF2BP2, MED1, CCDC88C, IL17RD, RPL32, PTPDC1, SAP30L,
CELSR2, CCNY, POLR1B, LOC100506469, PACRGL, DCUN1D4, RNF170, PIGC, FAU, LOC148709, RAB3D, TBL1XR1, WIPI1, ATR, ZSCAN16, PCCB, TM2D3, ZZZ3, SNORD36A, LOC440028, STXBP3, ZCWPW1, YEATS4, PSMA4, DHRS11,
CCER2, ULBP1, DNASE2, NDRG1, MAPK8, OIP5, RPL14, FBXL20, ABI1, ZNF436, NAA35, PSMB3, TBC1D32, IER5, SPHAR, CBX2, NBN, TOP6BL, ESYT2, LINC00933, SEMA4B, SLC35E1, ZNF850, TOR1AIP1, REV3L,
PSPC1, DANCR, LOC100130027, CWC25, PUF60, CHRNA5, DCAF8, TRMT10C, MRPL49, ASPRV1, WASF2, PI4K2B, CBX1, MED20, ACBD3, TMEM38B, IARS2, ELL3, AP2B1, RCL1, PLCE1, RFC1, NEURL1B, POMT1, COX5A,
DNAJC2, MAP3K4, NCS1, SLC71A1, RAB3GAP2, ZNF354B, KANK1, ZNF880, IMPA2, CEP350, WEE2-AS1, SMC2, SEMA4C, TERF1, ATAD2, ST6GALNAC6, PPP2R5A, TADA2A, WTAP, TATDN3, ENSA, PGRMC1, YWHAZ, EIF4EBP3, MCRIP1,
STRBP, OXR1, LINC00910, FBXW2, FOXO3, APPL1, EEF1D, TOPORS, CAPN12, ALMS1, DHX40, PLD3, GLRX3, VASH2, THNSL1, RNASEH2A, IKZF5, CCNG2, LOC284600, UBQLN1, PEX11B, MYC, MRPS22, NFIL3, PTK2,
ANKRD37, WDR3, HNRNPU, SMG8, ZNF426, LAP3, SLC25A36, LSM14B, SIRT2, SUZ12, OSGIN2, SPDYA, TGS1, LDHC, LINC00294, CRBN, ROCK1P1, TLR6, AAMDC, CENPBD1P, GMPR, E2F2, EPB41L5, BAG4, EIF3J,
PUS10, TMOD2, DEMA1, P2RY11, HSD17B7, ZNF680, SATL1, KCNJ5-AS1, C9orf43, KCTD3, ZNF207, GGPS1, DIDO1, SAT1, GTSE1-DT, RYK, RNF32-DT, PPP1R15B, ZFR, GABPB1, LOC642423, KIF11, YPEL2, VPS54, C8orf76,
ZBTB35, MARK2, NDUFB6, HDHD3, CRACR2B, CHKA, GTPBP4, RABGAP1, HACL2, CDK5RAP2, LEO1, NPM1, FUT2, DEPTOR, KAT7, NTN1, PRC1, BCL9, ST7L, NOX1, ALDH3B2, ZNF562, ZNF273, ECE2, YPEL1,
MSH6, CHD7, RPL15, WASHC5, CEBPA, GMPS, DHTKD1, SMARCE1, RBM42, SLC51A, FAT2, TFAP2C, SCYL3, SDHAF4, HAUS5, KLC4, GPSM2, MORF4L1, DYNLT1, GATM, RPL39, SNHG7, PSMB1, GOLGA6L5P, RNF13,
COLEC11, PFDN2, MGAT4A, ECD, MEIOC, DCAF13, ASB14, PDCL, SLC25A41

Low expression (376):
STARD3, LCAT, FRG1, SZRD1, SLC71A3P, ABCB8, ATPSCKMT, RNF31, IDH3G, PNKP, ANKRD42, CHPF2, ZBTB17, ITPA, UBE2M, SEC24D, STRIP2, RHOBTB2, ADCK1, XPA, GPR135, MIR671, PRH1-PRR4, TPST2, PPP6R1,
TRIM28, CDIPT, NEDD8-MDP1, PEX14, NEDD8, ZBED1, DBNL, TRMO, SHPK, SAMM50, CEP19, SLC39A14, CFAP119, TAS2R68P, PHC1, ARAF, INAFM1, PLEKHM2, TMEM160, SEC14L1P1, SLC12A4, SRM, AP2A1, DAP, ZNF275,
REEP4, LOC100506136, TM9SF1, WDR13, B9D2, SLC9A1, ZNF446, ERVK3-1, MASP2, DDRGK1, ZNF584, CREBL2, M6PR, MIR658, ZNF132, LOC100129361, BIN3, GBF1, PABIR3, LOC100131691, YY2, THAP3, CLCN6, CPLANE2, ABCD4,
KHNYN, RBM19, IRF3, MAD2L2, FTH1P3, CLSTN1, RTEL1, METTL17, FUZ, TSR2, MED10, NPFF, JMJD7, SPG7, CCAR2, MTMR9LP, TRIM68, MIR4751, MTOR, DNAJC16, RTEL1-TNFRSF6B, ICMT, H2AC15, LRRC46, RBCK1,
MIR637, REC8, EFHD2, SNORD50A, TINF2, GIPR, CENPBD2P, UBXN11, DUSP28, PTPRH, TPGS1, ATP6V0C, ERCC2, MLEC, SAMD15, PARVB, SNORD63, PXMP4, RAB4B, CAPN10, HSD17B11, AP5Z1, RABGGTA, NIPBL, LRCH3,
NUDCD3, TARBP2, GNAI2, LOC646719, MIR4749, MIA-RAB4B, FLJ44635, CHMP7, RIBC1, APEX2, CLEC16A, C16orf46, NECAP2, CRKL, ASMTL-AS1, PHTF1, SNORD94, RAPGEF3, ZNF428, UBIAD1, TM9SF4, EPN1, ENTPD4, DDX47, SNORD5,
MCTP1, INE1, CASP9, S100A6, SNORA51, CDK11B, COPS8, MT-CO1, IFI27L1, TFPT, ATP6V0D1, TSNAXIP1, FAT1, BRD9, MPDU1, MFN2, NUBP1, SDR39U1, SNORD35A, TAS2R14, DPP9-AS1, NOSTRIN, ZNF865, SRRM5, FBXO42,
SH3PXD2A, SPCS3, LDAH, ANTKMT, NAGPA, MAGOHB, COPS9, MOCS2, PDIA4, TMEM259, LINC01530, MCM3AP, PIGQ, SIRT6, MED25, CA5B, DPP9, IRF9, ACER3, MDP1, SNORD12C, IPO4, TAB3, RNPEPL1, ACD,
RIOX1, ST3GAL5, FHIP2B, SOCS1, ZNF324, KATNB1, IGFALS, ACOT7, MIR106B, ACP4, DMAC2, ZDHHC5, NAGPA-AS1, PANK4, ZNF512, NPPA, NUDT18, MAN2B2, PELO, ZBTB45, SNORA67, UBE4B, SCARNA27, FIZ1, ZNF175,
DHRS1, FYRD1, NANS, CCDC183-AS1, ZNF587, LOC644936, ZNF785, ZNF580, ASB1, SCAF1, FICD, TRAPPC14, SNORA59A, RBM44, TANGO6, TRAPPC12, ROPN1L, STK11IP, AGAP11, D2HGDH, DNAJC11, NPPA-AS1, SFXN5, ANKMY2, GPN2,
HIF1AN, DHRS4L2, PSMC1, YKT6, AEBP2, ERCC6L2, TSTD2, CLDND2, SH3BGRL3, KDM5C, MIR3661, GNPTG, CALM3, MZF1, B3GAT3, NRM, ZBTB48, MIR22, TVP23A, SNORA56, ERP29, EXOSC10, LOC100129104, GMPR2, SNORD10,
AGTRAP, UBXN6, DNAJC10, GMPPB, DNAL1, IKBKG, PRR4, UBE2MP1, UBA1, PANK2, NOL9, PABIR2, MT-ND5, IFI27, POTEJ, NOMO1, CIRBP-AS1, BMP1, NCBP1, TCTN2, USP9X, ANKRD53, ATF5, TMEM201, VWA5A,
WBP11, NOMO2, TMEM35B, FKRP, ATG4B, PI4KAP2, SNORD6, GRIPAP1, CDK11A, RECQL, ASMTL, HSD17B8, LOC100293704, TRAF3, OTUD5, HSP90B3P, SIRPB2, GTPBP6, SNORD32A, ATF6B, DPCD, SNORD2, AKAP17A, TRAPPC1, ATAD3B,
TMED4, TSPYL2, LOC100130428, LZIC, WDR45, ALG1, KANSL1-AS1, SMC1A, CTNS, FTX, ZNF784, CD99P1, SDCBP2-AS1, LOC100130172, PDIA6, BICRA, NAT1, OSBPL7, GRIN3B, CCDC61, POLR3D, NPHP4, LINC01465, CENPS-CORT, CFAP69,
GLIPR1L1, DDX12P, TFCP2, NR2F1, TMEM91, PARP4, PINK1, SERPINB8, SPHK2, LINC01431, SDF2L1, ZNF655, PPP5C, VTN, RCC1L, HNRNPA3P1, PHF1, JADE2, FKBP1A-SDCBP2, CENPS, CSRP1, GRK4, SP140, GOLT1B, TARDBP,
MIR590

Gene set: HCC1599
disease: primary ductal carcinoma (Cell Line Ontology, CLO_0003641)
